Organism: Mus musculus
Source: Alliance of Genome Resources disease annotations
Evidence codes: IEA electronic annotation

Associated genes (3):
- Igtp (interferon gamma induced GTPase): implicated via orthology, IEA based on IRGM (Hsa)
- Irgm1 (immunity-related GTPase family M member 1): implicated via orthology, IEA based on IRGM (Hsa)
- Irgm2 (immunity-related GTPase family M member 2): implicated via orthology, IEA based on IRGM (Hsa)

Disease: inflammatory bowel disease 19
An inflammatory bowel disease that has material basis in variation in the chromosome region 5q33.1.
Identifier: DOID:0110890
Synonyms: IBD19; inflammatory bowel disease (Crohn disease) 19
Parent terms: is a monogenic disease; is a inflammatory bowel disease
